Organism: Homo sapiens
Source: Human Phenotype Ontology gene annotations

Genes with this phenotype in their diseases (58):
- TGDS (TDP-glucose 4,6-dehydratase): Catel-Manzke syndrome (OMIM:616145)
- CIROP (ciliated left-right organizer metallopeptidase): visceral heterotaxy 12 (OMIM:619702, 6/21)
- FAAP100 (FA core complex associated protein 100): Fanconi anemia complementation group X (OMIM:621258, 1/4)
- AHI1 (Abelson helper integration site 1): Joubert syndrome with ocular anomaly (ORPHA:220493, occasional)
- INPP5E (inositol polyphosphate-5-phosphatase E): Joubert syndrome with ocular anomaly (ORPHA:220493, occasional)
- GLI1 (GLI family zinc finger 1): Ellis-Van Creveld syndrome (ORPHA:289, frequent)
- LMBRD1 (LMBR1 domain containing 1): methylmalonic aciduria and homocystinuria type cblF (OMIM:277380, 1/12)
- PIEZO2 (piezo type mechanosensitive ion channel component 2): Marden-Walker syndrome (OMIM:248700); Marden-Walker syndrome (ORPHA:2461, occasional)
- MYRF (myelin regulatory factor): cardiac-urogenital syndrome (OMIM:618280)
- ROBO1 (roundabout guidance receptor 1): neurooculorenal syndrome (OMIM:620305, 1/7)
- CFAP53 (cilia and flagella associated protein 53): heterotaxy, visceral, 6, autosomal (OMIM:614779, 1/2)
- ZIC3 (Zic family zinc finger 3): VACTERL association, X-linked, with or without hydrocephalus (OMIM:314390, 1/1); heterotaxy, visceral, 1, X-linked (OMIM:306955, 4/11)
- DNAH1 (dynein axonemal heavy chain 1): ciliary dyskinesia, primary, 37 (OMIM:617577, 1/1)
- PRKACA (protein kinase cAMP-activated catalytic subunit alpha): Ellis-Van Creveld syndrome (ORPHA:289, frequent)
- ODAD3 (outer dynein arm docking complex subunit 3): primary ciliary dyskinesia 30 (OMIM:616037, 2/5)
- PACS2 (phosphofurin acidic cluster sorting protein 2): developmental and epileptic encephalopathy, 66 (OMIM:618067, 1/14)
- DNAAF19 (dynein axonemal assembly factor 19): primary ciliary dyskinesia 17 (OMIM:614679, 3/11)
- MMP21 (matrix metallopeptidase 21): heterotaxy, visceral, 7, autosomal (OMIM:616749, 4/14)
- WT1 (WT1 transcription factor): Meacham Winn Culler Syndrome (OMIM:608978, 2/13)
- CFC1 (cryptic, EGF-CFC family member 1): heterotaxy, visceral, 2, autosomal (OMIM:605376, 2/3)
- DNAAF3 (dynein axonemal assembly factor 3): primary ciliary dyskinesia 2 (OMIM:606763)
- ODAD1 (outer dynein arm docking complex subunit 1): primary ciliary dyskinesia 20 (OMIM:615067, 1/16)
- ACVR2B (activin A receptor type 2B): heterotaxy, visceral, 4, autosomal (OMIM:613751, 1/3)
- PAK2 (p21 (RAC1) activated kinase 2): Knobloch syndrome (ORPHA:1571, occasional)
- EVC (EvC ciliary complex subunit 1): Ellis-Van Creveld syndrome (ORPHA:289, frequent)
- LRRC56 (leucine rich repeat containing 56): ciliary dyskinesia, primary, 39 (OMIM:618254, 1/4)
- ZMPSTE24 (zinc metallopeptidase STE24): Restrictive dermopathy (ORPHA:1662, occasional)
- GDF1 (growth differentiation factor 1): right atrial isomerism (OMIM:208530, 2/5)
- LZTFL1 (leucine zipper transcription factor like 1): Bardet-Biedl syndrome 17 (OMIM:615994, 2/2)
- ZMYND10 (zinc finger MYND-type containing 10): primary ciliary dyskinesia 22 (OMIM:615444, 1/10)
- HES7 (hes family bHLH transcription factor 7): spondylocostal dysostosis 4, autosomal recessive (OMIM:613686)
- BCOR (BCL6 corepressor): microphthalmia, syndromic 2 (OMIM:300166, occasional)
- DNAH11 (dynein axonemal heavy chain 11): primary ciliary dyskinesia 7 (OMIM:611884, 1/1)
- CEP41 (centrosomal protein 41): Joubert syndrome with ocular anomaly (ORPHA:220493, occasional)
- SH2B1 (SH2B adaptor protein 1): Proximal 16p11.2 microdeletion syndrome (ORPHA:261197, very rare)
- EVC2 (EvC ciliary complex subunit 2): Ellis-Van Creveld syndrome (ORPHA:289, frequent)
- DNAAF4 (dynein axonemal assembly factor 4): primary ciliary dyskinesia 25 (OMIM:615482, 1/12)
- SMAD2 (SMAD family member 2): congenital heart defects, multiple types, 8, with or without heterotaxy (OMIM:619657, 3/5)
- IFT56 (intraflagellar transport 56): biliary, renal, neurologic, and skeletal syndrome (OMIM:619534, 1/6)
- MEGF8 (multiple EGF like domains 8): MEGF8-related Carpenter syndrome (OMIM:614976, 2/5)
- UBR1 (ubiquitin protein ligase E3 component n-recognin 1): Johanson-Blizzard syndrome (ORPHA:2315, occasional)
- CDH2 (cadherin 2): agenesis of corpus callosum, cardiac, ocular, and genital syndrome (OMIM:618929, 1/9)
- CRELD1 (CRELD disulfide isomerase 1): atrioventricular septal defect, susceptibility to, 2 (OMIM:606217, 1/3)
- CFAP52 (cilia and flagella associated protein 52): visceral heterotaxy 10 (OMIM:619607, 1/2)
- COL18A1 (collagen type XVIII alpha 1 chain): Knobloch syndrome (ORPHA:1571, occasional)
- PRKACB (protein kinase cAMP-activated catalytic subunit beta): Ellis-Van Creveld syndrome (ORPHA:289, frequent)
- MNS1 (meiosis specific nuclear structural 1): heterotaxy, visceral, 9, autosomal, with male infertility (OMIM:618948, 5/7)
- PKD1L1 (polycystin 1 like 1, transient receptor potential channel interacting): heterotaxy, visceral, 8, autosomal (OMIM:617205, 1/2)
- DYNC2LI1 (dynein cytoplasmic 2 light intermediate chain 1): Ellis-Van Creveld syndrome (ORPHA:289, frequent)
- NODAL (nodal growth differentiation factor): heterotaxy, visceral, 5, autosomal (OMIM:270100, 5/14)
- CFAP300 (cilia and flagella associated protein 300): ciliary dyskinesia, primary, 38 (OMIM:618063, 2/3)
- PKD2 (polycystin 2, transient receptor potential cation channel): polycystic kidney disease 2 (OMIM:613095, occasional)
- FRYL (FRY like transcription coactivator): Pan-Chung-Bellen syndrome (OMIM:621049, 2/14)
- DAND5 (DAN domain BMP antagonist family member 5): visceral heterotaxy 13 (OMIM:621079, 1/1)
- MKS1 (MKS transition zone complex subunit 1): Joubert syndrome with ocular anomaly (ORPHA:220493, occasional)
- CEP120 (centrosomal protein 120): Joubert syndrome with ocular anomaly (ORPHA:220493, occasional)
- GATA4 (GATA binding protein 4): atrial septal defect 2 (OMIM:607941, 1/24)
- LMNA (lamin A/C): Restrictive dermopathy (ORPHA:1662, occasional)

Genes in whose patients this phenotype was looked for and not seen (2):
- CIROZ : visceral heterotaxy 14 (OMIM:621080, 0/13)
- TBC1D32 : Alsahan-Harris syndrome (OMIM:621307, 0/6)

Further genes annotated to more specific terms (96):
DRC2, TP63, DNAH9, RPGRIP1, TTC8, PIBF1, DNAI2, DNAAF5, B9D2, ZNF423, DRC1, DNAH5, TMEM231, HYDIN, SPEF2, FOXJ1, RPGR, TCTN3, KIAA0586, CFAP74, CLXN, DRC4, DNAI1, TMEM218, TMEM216,
INVS, DNAAF2, DAW1, CPLANE1, TMEM237, TXNDC15, TMEM67, GON4L, DNAAF1, RSPH1, STK36, RSPH3, TAF11, ODAD2, PDE6D, NECTIN1, ARL13B, CFAP221, NME8, ARL3, CFAP298, NEK8, MCIDAS, SLC19A2, IRF6,
RSPH4A, SUFU, OFD1, MSX1, CCDC40, PRRX1, DNAL1, KIAA0753, DNAJB13, TCTN1, SLC38A3, CIROZ, CC2D2A, CBY1, NPHP3, OTX2, NEK10, IFT74, KATNIP, ARMC9, DNAAF6, CEP290, GAS2L2, ODAD4, RSPH9,
ANKS6, BRWD1, TBC1D32, RPGRIP1L, TCTN2, DNAAF11, CFAP45, CCNO, HYLS1, B9D1, ARL2BP, TMEM107, TOGARAM1, CCDC39, CEP104, DNAH7, NME5, SPAG1, CSPP1, TTC12, PQBP1

Phenotype: Dextrocardia
The heart is located in the right hand sided hemithorax. That is, there is a left-right reversal (or "mirror reflection") of the anatomical location of the heart in which the heart is locate on the right side instead of the left.
Identifier: HP:0001651
Synonyms: Heart tip and four chambers point towards right side of body; Thoracic situs inversus
Parent terms: is a Abnormal anatomic location of the heart
Child terms with annotated genes: Situs inversus totalis (131)
